GO term: outer dynein arm assembly
Species: Rattus norvegicus
Database: Gene Ontology annotations
Description: The aggregation, arrangement and bonding together of a set of components to form an axonemal dynein outer arm, an outer arm structure present on the outer doublet microtubules of ciliary and flagellar axonemes.
Identifier: GO:0036158
Synonyms: ODA assembly
Parent terms: is a axonemal dynein complex assembly
Aspect: biological process
Evidence codes: IBA biological aspect of ancestor; IEA electronic annotation; ISO sequence orthology; ISS sequence or structural similarity

Genes annotated directly (21):
- Ccdc63 (coiled-coil domain containing 63): involved in, IBA
- Daw1 (dynein assembly factor with WD repeats 1): acts upstream of or within, ISO | acts upstream of positive effect, ISS
- Dnaaf1 (dynein, axonemal, assembly factor 1): involved in, ISO
- Dnaaf11 (dynein axonemal assembly factor 11): acts upstream of or within, ISO | involved in, IEA; ISO
- Dnaaf19 (dynein axonemal assembly factor 19): involved in, IEA; ISO
- Dnaaf2 (dynein, axonemal, assembly factor 2): acts upstream of or within, ISO
- Dnaaf4 (dynein axonemal assembly factor 4): involved in, ISS; IBA; ISO
- Dnaaf5 (dynein, axonemal, assembly factor 5): involved in, ISO
- Dnaaf6 (dynein axonemal assembly factor 6): involved in, ISO
- Dnaaf8 (dynein axonemal assembly factor 8): involved in, ISS
- Dnah17 (dynein, axonemal, heavy chain 17): involved in, IEA; ISO
- Dnah5 (dynein, axonemal, heavy chain 5): acts upstream of or within, ISO | involved in, IBA
- Dnah8 (dynein, axonemal, heavy chain 8): involved in, IBA
- Dnai1 (dynein, axonemal, intermediate chain 1): acts upstream of or within, ISO | involved in, IBA
- Dnai2 (dynein, axonemal, intermediate chain 2): acts upstream of or within, ISO | involved in, IBA
- Dnal1 (dynein, axonemal, light chain 1): involved in, IBA; ISO
- Odad1 (outer dynein arm docking complex subunit 1): involved in, ISS; IBA; ISO
- Odad2 (outer dynein arm docking complex subunit 2): acts upstream of or within, ISO | involved in, IEA
- Odad3 (outer dynein arm docking complex subunit 3): acts upstream of or within, ISO | involved in, IEA; ISO
- Odad4 (outer dynein arm docking complex subunit 4): acts upstream of or within, ISO | involved in, IEA; ISO
- Zmynd10 (zinc finger, MYND-type containing 10): acts upstream of or within, ISO | involved in, ISS; IBA; IEA; ISO
